Gene set: MP:0009977 abnormal cerebellar granule cell migration
Species: Mus musculus
Database: Enrichr library MGI Mammalian Phenotype 2017
Set type: genes associated with a phenotype

Genes (10):
Plxnb2, Bicd2, Kif14, Ass1, Cadps2, Gnpat, Cend1, Apc2, Sema4c, Pomk
